Organism: Candida albicans SC5314
Source: Candida Genome Database phenotype annotations

Genes whose perturbation gives this phenotype (1):
- RIM8 (Rim8p): null, homozygous diploid, classical genetics, multibudded cells at stationary phase PMID:10601209

Phenotype: entry into G0 (stationary phase): abnormal
Entry of cells into the G0 or stationary phase of the mitotic cell cycle, where they enter a quiescent state.
